Organism: Dictyostelium discoideum
Source: Gene Ontology annotations
Aspect: cellular component
Evidence codes: IBA biological aspect of ancestor

Genes annotated directly (3):
- lsm7 (LSM domain-containing protein): part of, IBA
- snrpG (LSM domain-containing protein): part of, IBA
- DDB_G0270734 (hypothetical protein): part of, IBA

GO term: U12-type spliceosomal complex
Any spliceosomal complex that forms during the splicing of a messenger RNA primary transcript to excise an intron; the series of U12-type spliceosomal complexes is involved in the splicing of the majority of introns that contain atypical AT-AC terminal dinucleotides, as well as other non-canonical introns. The entire splice site signal, not just the terminal dinucleotides, is involved in determining which spliceosome utilizes the site.
Identifier: GO:0005689
Synonyms: minor (U12-type) spliceosomal complex; minor spliceosomal complex
Parent terms: is a spliceosomal complex
